Organism: Homo sapiens
Source: Harmonizome dataset DisGeNET Gene-Disease Associations
Set type: disease
Association: gene-disease associations curated from genetic association studies
Measurement: genetic association by data aggregation from genome-wide association and other genetic association studies

Genes (97):
ABCB1, ABCC1, BAX, BCL2, BMI1, BMP4, CALML3, CAPG, CASP3, CAV1, CCL18, CD151, CD276, CD36, CDH1, CDK4, CDKN1A, COL4A3, COTL1, CREB3L1, CSF2, CSRP3, EGF, EGFR, ERCC2,
EZH2, F3, FADD, FAS, FASLG, FASN, FLT3LG, FOXO1, FRK, GAPDH, GAS1, GLI1, GOLPH3, HES1, HIF1A, HLA-F, HMGB1, HP, IDH1, IDH2, IFNB1, IFNG, IL13, IL18, KANK1,
KLF6, LYPD5, MACC1, MDM4, MGMT, MMP14, MMP2, MSH3, NOS1AP, NPPC, P2RX7, PAEP, PDCD1, PIK3CA, PIK3CB, PIK3CD, PIK3CG, PLAU, PLAUR, PPP1R13L, PROM1, PTN, PTPN2, PYGO2, RECQL,
RTN4R, SFRP2, SLC12A9, SMAD4, SMAD7, SOX2, STAT6, TAMALIN, TGFB1, TMEM140, TMEM97, TNF, TNFRSF10A, TNFRSF4, TNFSF10, TP53, TUSC3, UBE2S, VEGFA, VSIR, WWP2, YAP1

Set: Intracranial Glioma
Link: https://www.disgenet.org/browser/0/1/0/C3665419
